Disease: congenital myopathy 2c, severe infantile, autosomal dominant
Species: Homo sapiens
Database: GenCC gene-disease validity submissions
Identifier: MONDO:0859523

Genes (1):
- ACTA1 (actin alpha 1, skeletal muscle): strong (autosomal dominant, Labcorp Genetics (formerly Invitae)) PMID:1738773 PMID:10601317
